Organism: Homo sapiens
Source: Harmonizome dataset CCLE Cell Line Gene Mutation Profiles
Set type: cell line
Association: gene-cell line associations by mutation of gene in cell line
Measurement: gene mutation by hybrid capture sequencing

Genes (73):
AAK1 ADAM28 ADGRB3 ADGRG4 ALDH7A1 ALPK1 APC ASPH ASTN1 ATM AURKC BCL7A CCNE1 CDK12 CDK2 CEP43 CLTCL1 CNTN6 CPAMD8 DGKB DICER1 DSTYK ETV1 FGFR3 FLNA
GRIA3 GRIN2B HNRNPH1 HSP90B1 IDH2 ITPR2 KALRN KMT2A KMT2C LRP1 LRP1B LRRC7 MAML3 MAP3K1 MAP3K14 MAP3K3 MAX MECOM MSN MYLK NACA NR1H2 NTRK3 NUP214 OLIG2
PCDH15 PDE4DIP PDZRN4 PIK3C3 PIP5K1B PMS1 PPM1E RECQL4 SGK3 SMAD7 STAT1 STK17B SUZ12 TGFBR2 TOP2B TP53 TRIM36 TRPS1 TRRAP TTN VEGFC VPS13B ZNF521

Gene list: SNU1066
cell line derived from upper_aerodigestive_tract (Cancer Cell Line Encyclopedia)
